Transcription factor: CCDC169-SOHLH2 (CCDC169-SOHLH2 readthrough)
Species: Homo sapiens
Database: ChEA3 tissue library, retina
Content: genes co-expressed with the factor in samples of this tissue

Co-expressed genes (300):
ACTBP1, GAPDHP27, RP3-428A13.1, HNRNPA1P65, RP11-259P15.1, RP11-750I4.2, GAPDHP15, AC019097.7, RP11-453N3.7, RP5-937E21.1, RP11-417L14.1, TRMT112P1, RP11-697E23.1, OR4K5, FKBP4P8, RP1-43O17.1, CTD-2314B22.2, NPM1P11, OR5G1P, OR5BN2P, RPA2P2, RPSAP62, IGKV1OR2-2, RP11-483E23.7, RP11-341A22.1,
IGHV1OR15-9, RP11-560A7.1, HAUS4P1, IGHD3-16, SLC20A1P1, LINC03052, CYP2A7P1, MRPL50P2, ELK1P1, VN1R7P, RP5-964H19.4, OR10H1, SS18L2P2, TRAV15, RAB9BP1, DEFB112, RP11-178C3.7, RP11-557C9.3, RP11-191A15.4, RP11-486M3.2, RP11-758I14.2, RP11-95P2.4, RP11-405F3.2, MTCYBP8, OR4R2P,
RP11-568J23.7, HMGB3P5, CSTP2, OR11H2, IGKJ3, CTD-2282P23.1, OR10X1, GPM6BP3, MTND1P33, UBE2V1P11, SRRM1P2, TXNP7, RP11-192C21.3, TTC24, RP11-395A23.1, KRTAP4-5, IGLV10-67, POM121L8P, TRBV9, CTC-457E21.5, ARL2BPP7, RP11-132M7.2, FKBP4P2, VN1R66P, MAPRE1P3,
OR7E5P, RP3-455H14.1, DPH3P2, RP11-294L11.1, RP11-152F13.10, IGHV3-63, RP11-340M11.1, AP000361.2, OR51A2, AC106883.1, RP11-459O16.7, RP11-1036E20.7, AC007969.4, AP000351.13, ADAM20P3, ADAM6, AL662852.1, AL929561.1, BX248413.1, CR388407.1, CR547123.1, CR933783.1, TAAR9, IGKV1D-33, RP11-388E23.4,
OR2Q1P, RP11-483E23.9, API5P2, OR7E46P, RP11-298E10.1, RP3-455E7.1, IGLL4P, CTD-2117L12.3, SNRPGP6, OR5D14, GS1-600G8.4, RP1-215K18.4, OR4A46P, RP11-72M10.2, OR8H2, TAAR2, RP11-314A15.2, PRKACG, REXO1L8P, RP11-101K23.1, HDGFL1, ERVW-2, AC008850.3, OR5F2P, RP11-558F24.2,
MTCO2P20, OR10J1, RP11-169K19.1, OR4C15, AC013269.5, B3GNT2P1, PDE4DIPP1, TPSD1, RPEP2, MTND3P5, SDHCP1, MTND3P17, SLC9A3P2, IGLV2-33, RP11-472E5.3, SOHLH1, GAPDHP53, RP11-10L12.1, RP11-471G13.2, ABCD1P3, BNIP3P35, HSPD1P2, AC016561.1, RP11-576N17.4, SNRPGP11,
RP11-104C4.2, MIPEPP2, FRG2IP, RP11-212J19.1, MTND6P12, AP000593.6, HSPE1P14, RP11-56P9.4, BNIP3P32, AWAT1, RP11-613F22.7, RP11-293B7.1, RP11-32B5.2, FABP12P1, OR5H8, CEACAM21, BNIP3P41, RP4-742C19.12, RP11-435I3.1, OR4F5, RP4-633H17.2, CTD-2319I12.9, TSPY5P, CHRNA9, RP3-359N14.1,
NTF6A, SYNE4, RP11-216M21.4, MARK2P11, CTD-2353N24.1, GPBAR1, RP11-393B14.2, SOFU1, KRTAP13-1, HMGB3P27, MRRFP1, OR2S1P, HMGB3P17, SPDYC, SP7, HNRNPA1P71, MRPS15P1, OR10H5, KLF3P2, OR10D3, RP11-955H22.2, RP11-149F8.4, OR8U1, IGKV1D-32, Z95114.7,
ADGRE3, PRR9, RP1-241P17.7, RP5-836E8.1, OR4X1, RP11-397G17.1, RP11-548K12.12, RP13-644M16.3, TRIM64, CCNB1IP1P3, OR4A41P, CTB-152G17.4, RP11-386M24.1, C19orf84, TSKS, VN1R4, FSHB, BPIFB3, OR7E105P, OR13F1, OR10P1, RP13-210D15.8, RP11-88E18.1, DUSP5P2, RPS27P5,
ASTL, SNRPGP12, CLDN25, EEF1GP6, AC005094.2, HSD3BP1, REG3G, GATA1, OR10G1P, OR5D18, MMP13, IGKV5-2, RP11-477J21.2, ARL2BPP6, RPSAP34, IGKV1OR22-1, POLR3GP2, USP24P1, GOLGA6L17P, RP3-358H7.1, DUX4L45, IGBP1P5, RPL31P33, DDX6P1, PRAMEF32P,
KRT25, AC136616.1, MYO5BP1, OR51A4, RP13-278H16.2, HNRNPA1P42, MTND2P14, RP11-490D19.8, SOCS5P2, MTND4P31, RP11-322L17.1, CTD-2049O17.1, RP11-266I3.7, RNGTTP1, C11orf21, RP3-393B19.1, RP4-775C13.1, MTND4LP22, AC097499.2, NF1P6, CDX2, MAGEB18, OR4A11P, RP11-1072N2.2, CTD-2561J22.1,
LARP7P4, RP1-102E24.6, RP11-365P13.6, RP4-592A1.2, HNRNPA1P67, RP11-812E19.13, AC007238.1, RP11-568G20.2, RP11-343B22.2, IGLVIV-66-1, SPACA5, SSX4, SSX4B, RPL3P12, MTCO3P22, AKR1C6P, AKR1B1P6, C3orf86P, PRAMEF20, NF1P10, CYLC1, TNFSF8, DPP3P1, RP11-547M24.1, ACTBP9
